Organism: Saccharomyces cerevisiae
Source: YeastEnrichr library GO Biological Process 2018
Set type: genes annotated to a Gene Ontology biological process

Genes (58):
NUP116 NUP57 POM152 NUP120 NUP188 WTM1 IWR1 SYO1 MTR10 NUP84 CDC28 NUP2 MTR2 BTN2 GSP2 NUP100 GPN3 SXM1 NAP1 KAP120 CSE1 NIC96 NUP85 NTF2 NUP157
YRB1 POM34 KAP104 MOG1 KAP114 CMD1 SRP1 RTG2 PBS2 NUP1 KAP95 ACC1 CUR1 MLP1 NUP145 FAR1 KAP122 GSP1 PSE1 NUP49 NMD5 KAP123 RTP1 NUP82 NUP170
NUP133 NSP1 RNA1 SDS22 GPN2 NPA3 GZF3 NUP53

Set: protein localization to nucleus (GO:0034504)
